# Bardet-Biedl syndrome 2

Organism: Homo sapiens
Source: Alliance of Genome Resources disease annotations
Evidence codes: IAGP association of genotype and phenotype; IEA electronic annotation

A Bardet-Biedl syndrome that has material basis in homozygous or compound heterozygous mutations in the BBS2 gene on chromosome 16q13.

Associated genes (1):
- BBS2 (Bardet-Biedl syndrome 2): implicated via orthology, IEA based on Bbs2 (Mmu) | implicated, IAGP

Identifier: DOID:0110124
Synonyms: BARDET-BIEDL SYNDROME TYPE 2; BBS2; BBS2-RELATED CILIOPATHY
Parent terms: is a Bardet-Biedl syndrome
